RBM7 (RNA binding motif protein 7)
Homo sapiens, RegNetwork

Targets (6):
CCDC85B HMG20A HNRNPK KHDRBS3 RBMX SRSF3
